GO term: positive regulation of transcription by transcription factor localization
Species: Aspergillus nidulans FGSC A4
Database: Gene Ontology annotations
Description: Any process that activates or increases the frequency, rate or extent of DNA-dependent transcription using a mechanism that involves the localization of a transcription factor.
Identifier: GO:0061586
Parent terms: is a intracellular protein localization; is a positive regulation of DNA-templated transcription
Aspect: biological process
Evidence codes: IEA electronic annotation

Genes annotated directly (1):
- ANIA_01545 (protein phosphatase 2A regulatory subunit CDC55): involved in, IEA
